Compounds and their targets, Probes & Drugs
Organism: Homo sapiens

PD139697: FAAH (covalent)
PD139711: FAAH (covalent)
PD139712: FAAH (covalent)
PD139713: FAAH (covalent)
PD139714: FAAH (covalent)
PD139715: FAAH (covalent)
PD139716: FAAH (covalent)
PD139717: FAAH (covalent)
PD139718: FAAH (covalent)
PD139719: FAAH (covalent)
PD139720: FAAH (covalent)
PD139721: FAAH (covalent)
PD139722: FAAH (covalent)
PD139723: FAAH (covalent)
PD139724: FAAH (covalent)
PD139725: FAAH (covalent)
PD139726: FAAH (covalent)
PD139727: FAAH (covalent)
PD139728: FAAH (covalent)
PD139729: FAAH (covalent)
PD139730: FAAH (covalent)
PD139731: FAAH (covalent)
PD139732: FAAH (covalent)
PD139745: FAAH (covalent)
PD139746: FAAH (covalent)
PD139747: FAAH (covalent)
PD139748: FAAH (covalent)
PD139749: FAAH (covalent)
PD139750: FAAH (covalent)
PD139751: FAAH (covalent)
PD139752: FAAH (covalent)
PD139753: FAAH (covalent)
PD139754: FAAH (covalent)
PD139755: FAAH (covalent)
PD139756: FAAH (covalent)
PD139759: FAAH (covalent)
PD139761: FAAH (covalent)
PD139762: FAAH (covalent)
PD139763: FAAH (covalent)
PD139764: FAAH (covalent)
